Norovirus GII.17 AKB94549.1 full_polyprotein 1..1702 (gene: ORF1)
Homo sapiens, Enrichr library Virus-Host PPI P-HIPSTer 2020

Set type: human proteins that interact, or are predicted to interact, with a virus or viral protein
Resource: http://phipster.org/

Genes (45):
- ABL1 (ABL proto-oncogene 1, non-receptor tyrosine kinase)
- APP (amyloid beta precursor protein)
- ATM (ATM serine/threonine kinase)
- BAG3 (BAG cochaperone 3)
- BRCA1 (BRCA1 DNA repair associated)
- CBX5 (chromobox 5)
- CD8A (CD8 subunit alpha)
- CDK2 (cyclin dependent kinase 2)
- CSNK2A1 (casein kinase 2 alpha 1)
- CTNNB1 (catenin beta 1)
- CUL1 (cullin 1)
- CUL3 (cullin 3)
- EP300 (EP300 lysine acetyltransferase)
- ESR1 (estrogen receptor 1)
- F2 (coagulation factor II, thrombin)
- FN1 (fibronectin 1)
- GRB2 (growth factor receptor bound protein 2)
- HSP90AA1 (heat shock protein 90 alpha family class A member 1)
- HSP90AB1 (heat shock protein 90 alpha family class B member 1)
- LILRB1 (leukocyte immunoglobulin like receptor B1)
- MSN (moesin)
- NPM1 (nucleophosmin 1)
- PARP1 (poly(ADP-ribose) polymerase 1)
- PLEC (plectin)
- SFN (stratifin)
- SQSTM1 (sequestosome 1)
- SRC (SRC proto-oncogene, non-receptor tyrosine kinase)
- STAT1 (signal transducer and activator of transcription 1)
- STAT3 (signal transducer and activator of transcription 3)
- SUMO2 (small ubiquitin like modifier 2)
- TAP2 (transporter 2, ATP binding cassette subfamily B member)
- TARS1 (threonyl-tRNA synthetase 1)
- TERF1 (telomeric repeat binding factor 1)
- TERF2 (telomeric repeat binding factor 2)
- TP53 (tumor protein p53)
- TRAF2 (TNF receptor associated factor 2)
- TRIB3 (tribbles pseudokinase 3)
- VCAM1 (vascular cell adhesion molecule 1)
- VCP (valosin containing protein)
- YWHAB (tyrosine 3-monooxygenase/tryptophan 5-monooxygenase activation protein beta)
- YWHAE (tyrosine 3-monooxygenase/tryptophan 5-monooxygenase activation protein epsilon)
- YWHAG (tyrosine 3-monooxygenase/tryptophan 5-monooxygenase activation protein gamma)
- YWHAH (tyrosine 3-monooxygenase/tryptophan 5-monooxygenase activation protein eta)
- YWHAQ (tyrosine 3-monooxygenase/tryptophan 5-monooxygenase activation protein theta)
- YWHAZ (tyrosine 3-monooxygenase/tryptophan 5-monooxygenase activation protein zeta)
